Abnormality of the abdominal wall
Homo sapiens, Enrichr library DisGeNET

Set type: genes associated with a disease
Resource: https://www.disgenet.org

Genes (12):
- APC (APC regulator of Wnt signaling pathway)
- BCS1L (BCS1 ubiquinol-cytochrome c reductase complex chaperone)
- COL2A1 (collagen type II alpha 1 chain)
- CTNNB1 (catenin beta 1)
- DDRGK1 (DDRGK domain containing 1)
- FAH (fumarylacetoacetate hydrolase)
- FUCA1 (alpha-L-fucosidase 1)
- HSPG2 (heparan sulfate proteoglycan 2)
- IFT122 (intraflagellar transport 122)
- INSR (insulin receptor)
- PITX2 (paired like homeodomain 2)
- ZEB2 (zinc finger E-box binding homeobox 2)
